Organism: Homo sapiens
Source: Enrichr library Rummagene kinases
Set type: gene sets mined from supplementary tables of open-access papers
Resource: https://rummagene.com/

Genes (22):
ABCC9, ACKR3, BRD3, BRPF1, CBL, CD38, CRY1, EDNRB, ERAP1, FOLR2, FOLR3, HIF1A, HNMT, JAG2, KCNN3, PAK2, RGMA, SETD7, SMAD1, TLR4, TRAF6, TXNIP

Gene set: PMC8674185-Table 8.Xlsx-22 Common genes-JAK1 JAK1
Study: PMC8674185
